# PMC3193409__F4

Organism: Homo sapiens
Source: Harmonizome dataset PFOCR Pathway Figure Associations 2023
Set type: pathway

Expanding role of ubiquitination in protein kinase activation in diverse NFKB pathways (Pathway Figure Optical Character Recognition, )

Genes (15):
- ATM (ATM serine/threonine kinase)
- BCL10 (BCL10 immune signaling adaptor)
- CD4 (CD4 molecule)
- IRF3 (interferon regulatory factor 3)
- MALT1 (MALT1 paracaspase)
- MAVS (mitochondrial antiviral signaling protein)
- TAB1 (TGF-beta activated kinase 1 (MAP3K7) binding protein 1)
- TAB2 (TGF-beta activated kinase 1 (MAP3K7) binding protein 2)
- TAB3 (TGF-beta activated kinase 1 (MAP3K7) binding protein 3)
- TANK (TRAF family member associated NFKB activator)
- TBK1 (TANK binding kinase 1)
- TRAF2 (TNF receptor associated factor 2)
- TRAF3 (TNF receptor associated factor 3)
- TRAF6 (TNF receptor associated factor 6)
- TRIM25 (tripartite motif containing 25)

Study: PMC3193409
Link: https://pfocr.wikipathways.org/figures/PMC3193409__F4.html
